Organism: Homo sapiens
Source: Enrichr library Jensen COMPARTMENTS
Set type: proteins located in a subcellular compartment
Resource: http://compartments.jensenlab.org/

Genes (69):
A2M ADIPOQ ALB APCS APOH AXL C1QA C1QB C1QBP C1QC C1R C1S C3 C4A C4B CALR CBLN1 CCL19 CCL2 CCL3 CD209 CD40LG CD93 CFD CLU
CRP DCN DDR1 DDX41 EMB FCGR1A FCGR2A FCGR2B FCGRT FCN1 FPR2 GAS6 GLS GPR132 GSTO1 HRG IFNG IL6 IRF8 KLK4 KLKB1 LAMP3 LPO LTB MASP1
MASP2 MBL2 OCA2 OTOF PDE6B PRPH2 PSCA PTGIR RCVRN SERPINA1 SERPINA3 SERPINC1 SERPING1 SFTPC SPOCK1 SPOCK2 TNF TNFAIP6 TNFRSF1B

Gene set: Complement component C1 complex
